Discoid Lupus Erythematosus
Homo sapiens, Rat Genome Database disease ontology annotations

A chronic form of CUTANEOUS LUPUS ERYTHEMATOSUS in which the skin lesions mimic those of the systemic form but in which systemic signs are rare. It is characterized by the presence of discoid skin plaques showing varying degrees of edema, erythema, scaliness, follicular plugging, and skin atrophy. Lesions are surrounded by an elevated erythematous border. The condition typically involves the face and scalp, but widespread dissemination may occur.

Identifier: DOID:9006779
Synonyms: Lupus Erythematosus, Chronic Cutaneous
Parent terms: is a cutaneous lupus erythematosus
Evidence codes: EXP inferred from experiment; IAGP association of genotype and phenotype; IDA direct assay; IEP expression pattern

Genes annotated directly (8):
- ANXA1 (annexin A1): IDA PMID:20701627
- CD40 (CD40 molecule): IEP PMID:18050371
- HLA-DQA1 (major histocompatibility complex, class II, DQ alpha 1): susceptibility, IAGP PMID:7883595
- OGG1 (8-oxoguanine DNA glycosylase): EXP from CTD PMID:33072095
- IL17A (interleukin 17A): IEP PMID:20493423
- CYBB (cytochrome b-245 beta chain): IAGP from ClinVar PMID:25741868
- NAT2 (N-acetyltransferase 2): treatment, IAGP PMID:9170150
- CD40LG (CD40 ligand): IEP PMID:18050371
